Disease: Fibromuscular Dysplasia
Species: Homo sapiens
Database: DisGeNET, all sources
UMLS: C0016052
Class: Disease or Syndrome

Score 0.1 to 0.3 (3):
FLNA, FBLN5, EFEMP2

Score below 0.1, mostly text-mined (44):
FSHMD1A, SAT2, IFNG, IL2, REN, ERVW-4, PCYT1A, SERPINA1, SEA, SLC38A2, RNF213, PHACTR1, CERNA3, ACTA2, ANXA13, CAV2, COL4A5, COL4A6, EDN1, IL4, IL6, IL10, ITGB6, MYLK, PCNT,
PIM1, PPIA, RTN1, CCL20, ST3GAL4, TACR2, FOSL1, ZFYVE9, G3BP1, DCTN3, CD2AP, NOX4, YY1AP1, RTN4, IL21, DYNC2H1, OBSCN, SPECC1, MIR1307
